Disease: enlarged vestibular aqueduct
Species: Rattus norvegicus
Database: Rat Genome Database disease ontology annotations
Description: A vestibular disease that is characterized by progressive hearing loss resulting from congenital enlargement of the vestibular aqueducts.
Identifier: DOID:0050332
Synonyms: EVA; large vestibular aqueduct
Parent terms: is a vestibular disease
Child terms with annotated genes: autosomal recessive nonsyndromic deafness 4 (8)
Evidence codes: ISO sequence orthology; ISS sequence or structural similarity

Genes annotated directly (2):
- Atp6v1b1 (ATPase H+ transporting V1 subunit B1): ISS from MouseDO
- Slc26a4 (solute carrier family 26 member 4): ISO from ClinVar PMID:16570074

Further genes annotated to more specific terms (7):
- Myo7a (myosin VIIA)
- Pax3 (paired box 3)
- Otog (otogelin)
- Ceacam16 (CEA cell adhesion molecule 16, tectorial membrane component)
- Lmna (lamin A/C)
- Foxi1 (forkhead box I1)
- Kcnj10 (potassium inwardly-rectifying channel, subfamily J, member 10)
